# tetrahydrobiopterin biosynthetic process

Organism: Schizosaccharomyces pombe
Source: Gene Ontology annotations
Aspect: biological process
Evidence codes: IBA biological aspect of ancestor

The chemical reactions and pathways resulting in the formation of tetrahydrobiopterin, the reduced form of biopterin (2-amino-4-hydroxy-6-(1,2-dihydroxypropyl)-pteridine). It functions as a hydroxylation coenzyme, e.g. in the conversion of phenylalanine to tyrosine.

Genes annotated directly (1):
- fol2 (GTP cyclohydrolase): involved in, IBA

Identifier: GO:0006729
Synonyms: 5,6,7,8-tetrahydrobiopterin biosynthetic process; tetrahydrobiopterin anabolism; tetrahydrobiopterin biosynthesis; tetrahydrobiopterin formation; tetrahydrobiopterin synthesis
Parent terms: is a diol biosynthetic process; is a pteridine-containing compound biosynthetic process; is a tetrahydrobiopterin metabolic process
